Colon (part 6 of 6)
Homo sapiens, Enrichr library Jensen TISSUES

Set type: genes or proteins expressed in a tissue or cell type
Resource: http://tissues.jensenlab.org/

Genes, continued:
TRARG1, GREM1, PIP, VPS36, SLCO5A1, ZUP1, FKBP1A, PLPP2, TBC1D14, LY6E, FOXJ1, MED22, VAPB, RPP40, ADGRG6, CADM2, DRG1, DNAJC8, TMEM233, COL7A1, WFIKKN1, DAZ3, NELL2, RCN3, RIPOR3,
SRGAP3, MX2, MAPK8IP3, TIMCC, SH2D5, TATDN3, MAP4K5, CYP1A1, METTL2A, ANO4, BMP4, RDH14, ADGRG4, PTRHD1, YRDC, COPS7A, NUMBL, ACTN2, NEK3, CRYM, WWOX, SLC25A1, ACSM3, OTULINL, PCGF1,
NR4A2, MICOS13, STMN3, CD209, RDH5, CFAP221, FAM89A, TGFBI, NAB2, HEXD, HNRNPK, PDCD6IP, ACVR1C, SLC38A4, BOLA2B, ATP7B, INSM2, ADGRB1, P3H4, ANXA1, CXCR2, LIG1, ADGRB2, CKLF, TDRD12,
SACK1F, IRGQ, ANO6, PIMREG, POLR2J, HERC4, UGGT2, RNF103, OR9K2, NBPF15, CLEC3B, HLA-DRB5, HTR7, INSIG2, PFKFB3, ANKRD30A, PHF21B, PDK4, MAMDC4, OAS1, JUN, HAAO, POC1A, KCNH7, MAP1LC3B2,
LDOC1, PLS1, ZNF101, KRT2, ZNF75D, HABP2, SEC14L1, ADGRG7, NACAD, PRXL2C, CCSER1, DEFA6, GNG13, L3MBTL4, TMEM229B, SLC25A6, TBL1XR1, GGT2P, UBAC1, TRIM23, NEUROG3, FAT3, ADGRG3, OSGIN1, PQBP1,
FHL1, FES, ADAMTS14, NEIL1, KDM6B, STK26, RSF1, ZFP36L1, ZFHX4, CSF2RB, TMPRSS4, RNF8, CDRT15, PHYHIP, RBM20, ZNF860, S100A10, SLC2A6, BRCA2, RIC8B, HSPA12A, TSPYL1, TFB2M, HRH4, ARHGAP45,
MAN2A2, FGL2, CRP, GGT5, CD2BP2, L1CAM, DAD1, SP4, CEP57L1, MATK, RGL4, LRRC4, TSPAN5, ADRA2C, COQ8A, EML6, MOBP, REEP4, SDR42E1, NDUFAF7, RUNX1T1, PLCD1, DMRTA2, ZNF57, NXF3,
CDK20, EGFLAM, ZNF800, LRRC46, ICAM2, RAB24, ZNF746, TRIM4, SLC2A3, PIGQ, HOXA2, IL34, ATP6V0A2, RBP2, ARK2N, TPH2, MCUB, VAT1, PPP1CA, ATP10A, COL9A2, KRTAP22-2, BPIFB1, MCL1, ERGIC1,
FKBP1B, TIPIN, GPAT3, CLTA, PLAUR, HOXD3, EPHA5, ARTN, CYP24A1, SSBP3, TOR1AIP2, KRABD3, ZNF84, UBE2V1, AXDND1, ARHGAP33, FMOD, RXYLT1, IL20RB, CIAO3, C2, RALGPS2, RHCE, ASIC3, E4F1,
ETV7, ZSCAN9, GRINA, FZD10, CRIM1, MFAP4, HAS2, KRTAP25-1, NDST4, CDIPT, SFPQ, FEM1B, ANGPTL5, SURF6, TNMD, TEX14, TRANK1, DHX15, PCSK2, BBOX1, PMS1, PLXNA2, OLAH, PKNOX2, CCDC152,
TAMALIN, KRT15, NTS, IFT140, ARHGAP42, CCDC70, MMP21, CT45A5, HHLA2, GSTK1, SMC5, IL15RA, SFRP1, MVB12B, COL4A1, SLC2A4, MMP16, CLN6, IFI44, TMPRSS11A, TRPM8, TSPAN33, PANX2, HSPA6, USP44,
SYT7, DDX41, MYO3B, WSCD2, REDIC1, PKD2L2, LINC02903, ANP32E, SLC15A3, SPART, ARMC6, NPL, MAGEA8, MTPAP, ALLC, MYOG, TMEM37, CYSLTR1, CAPN15, ELAVL3, NUTF2, CA8, SLC44A1, SLC25A16, ANKRD27,
ADO, FMN1, CEP72, ACAT2, AMBRA1, SAAL1, STAT6, GOLGA8A, IFNA4, FGA, ZNF66, MARCHF10, CACNA2D2, JAM3, ABCA2, PRDM11, KIAA1586, CYBC1, DPY19L3, OTOF, TRPV2, PRC1, PRDM1, MEOX2, FPGS,
SLMAP, ANXA4, SPCS2, ARID4B, TMEM69, ZNF517, KIF13B, LTV1, UBE2Q2, WAC, TSSK3, SFMBT1, STX7, ARCN1, PRAF2, CIMAP1D, CTNS, SLC28A3, CHMP4B, FATE1, SLC67A2, PPT2, LAX1, RANBP17, TOLLIP,
SPTLC3, MRC1, VMO1, D3DNK7, HERC1, LRTM2, GLG1, KAT2A, BUB1B, WNK4, MAD2L1BP, MRPL47, ERAP2, EVI5L, KCNAB2, ZC3HAV1L, DIAPH1, ANAPC11, P2RX7, CD83, LENG9, KRT73, SPMIP4, PIP5K1B, RWDD2A,
KDM3B, POP5, ANKRD7, RPL36, MED11, KCNJ8, RAP1GAP, TBC1D3C, MEN1, Q86TS6, ELAVL1, FAM217A, KLHL12, PATJ, CCR7, CDH9, TRMT5, RPS27L, SPTLC1, GARNL3, FRRS1L, BROX, MRPL46, DPM2, MYL12A,
UVRAG, CIC, MAST3, VPS35L, PDCD1, ZCCHC4, CIART, CAPN11, PRSS23, ACVR2B, FEM1A, PCBP3, NODAL, SMYD2, CCDC40, SLC1A3, NF2, PBLD, UBE2QL1, BPNT1, MYH3, HBB, METTL25, SOX13, CHD3,
TNS4, ULK2, TNFAIP2, PCNX3, ZSCAN5C, ALDH3A2, ZNF641, ANKRD13B, TNRC6A, ATP4B, AGAP3, DYNLT1, SERBP1, LRRIQ4, IGSF3, VCF2, TFF2, MS4A7, PDIA3, UROC1, SIGLEC10, SLC52A1, TOMM5, TTC39B, RASAL3,
SPANXC, ZNF606, ENTPD3, EIF2AK4, INO80E, SPAG7, LHFPL3, C16orf96, ANKRD36C, MIER3, EFNB1, MT-ND2, ADPRHL1, H2BC8, B3GAT1, CCDC15, ZNF736, BRMS1, TSGA10, WDR36, AGER, CEND1, SVOP, SERPINB3, COLEC11,
PSMA8, APOBEC3B, SGMS1, HSPA8, RAD51AP1, LAMA1, TEDC1, SLC28A2, CCNB3, AQP1, TRIM73, NSUN3, FAM182B, PRKAA1, PLCXD2, SLC45A3, KHDC1, NUDT14, PSMG3, SEMG1, BRPF1, KBTBD12, RHOQ, ABRACL, RC3H2,
KIRREL1, A4D251, LIPH, CKM, RAPH1, GNA15, TRPC7, CMTR2, ACTR10, TDRKH, MAPK1IP1L, THEMIS, DMRTB1, SPAG17, SHD, NUP58, CGREF1, RYK, ZNF596, GOSR2, STK38, OGFOD1, MGAT3, PTOV1, TCF20,
RIMBP3C, RBBP4, MMP8, METTL1, COX4I2, KHK, POPDC3, PPM1M, MUC19, CASP14, BMP7, JCHAIN, TFCP2, STX4, ZNF570, PALD1, NTRK3, RNF170, GRIP1, NAPG, CALR, TNS2, COL14A1, CNTFR, REC8,
ZNF573, OR4M2, FABP6, MPG, DCAF7, AKR7A2, ZDHHC11, SNX1, TSPAN6, CZIB, SLC22A24, FAM193A, LTF, ZBTB47, KDSR, F5H7K9, SHMT1, LAMC2, SEMA4D, EIF4H, DNPEP, POTEI, CENPBD1P, TRAK1, ZNF394,
REG3G, ARHGEF1, KPNA6, TOR2A, ZNF580, MED13L, CCDC112, COX6B1, FKBP6, DAZAP2, MFAP5, CXCL16, F2RL1, COL21A1, SLC10A7, ATP1A4, MUC15, SMPD3, CLEC16A, H3C1, F3, KIAA1328, FDXR, KLF2, EXOC5,
MRPL24, GTF3A, LIMS4, JAG2, SLC25A18, RAF1, SYT2, MDS2, CACNA1D, ZNF320, GPR84, MCFD2, GFRA2, TCEANC2, PIEZO2, NAT9, ZNF236, ZNF169, MDFIC, MINAR1, GALR2, H4C2, RABIF, COX4I1, AP4B1,
PKHD1L1, ATAD3B, KCNQ5, IL9R, GTPBP10, MSH6, NDUFB2, TOP2B, ZNF608, RAD9B, UBA6, DRC9, GOLM2, MYO7B, CEP19, RIMBP3, PHLDB3, FAM111B, KPNB1, TRIP11, DGLUCY, OTOP1, ATP5MC3, UNC5B, SH3KBP1,
SNX20, PSTPIP1, PEX6, MPDU1, SHANK3, PIANP, GCNT2, TSSK2, SLC12A9, PREPL, AL137798, FIGN, PGM5, HLA-F, KCNS1, OR6C6, PAFAH2, ZNF383, TBCC, KRT78, UNC119, SRI, NHERF4, CTU2, XKR4,
ZKSCAN1, CDC42SE2, DAPL1, FOLR1, VPS37C, ZNF202, ANXA3, STUM, DAW1, MAEA, PARS2, MTX2, PSG1, TEF, NOD1, GLUD1, TSPAN2, PTPRA, BMPR1A, TTC33, SSBP1, AVPI1, LSR, GRIN2C, MIPEP,
UBXN11, CDK16, FCF1, SPRYD7, ENSA, KLK5, UBE2K, MATR3, ZC3H3, LAMB4, SGCZ, SNN, EEF1AKMT3, ALMS1, GALNT1, STX11, MTRF1L, GSDMB, ELAVL4, ARHGEF5, GALNT6, AEN, MTFR1L, H2BC11, ENPP7,
EIF4EBP1, PMEL, LMAN2, BCAS3, ABHD5, POLE4, TSKU, PRPF38A, URAD, ZNF35, THAP7, SLAMF8, UBB, MRPL49, CIAO1, CPXM1, WDR90, EIF3M, INSRR, CCDC141, IL1RAPL1, RNF19A, GPC6, TM4SF20, PPP4R2,
ASAH1, ZNF541, DEFB108B, LMAN1, AZU1, GOLM1, PRG4, FOXA2, KCNF1, ADAM8, VPS37A, COMMD8, GET4, WDR70, DNASE1L1, PRDM5, CCDC62, KLHL41, BATF2, PGAP3, RTP5, B3GALT1, NLGN2, AGGF1, POT1,
PROCR, FETUB, GOT1, OR5V1, SERPINB8, TMEM223, PPY, PSMD11, ZNF439, DAPP1, CPOX, FOXO4, GLT6D1, KCNS2, CST3, TMEM175, CAPN3, MFAP2, H3C12, CALML4, JAGN1, NEU1, FAM81A, TIAM2, THRSP,
BCAT2, HPS1, ORMDL3, FOXK2, LILRA3, LMF2, FASTKD3, IL2, DNAJC4, KEAP1, DTX4, ANXA11, CD1A, LOC100996485, ABI2, GLOD5, SHFL, FGF7, MYO9B, CD81, TM7SF3, IFT27, IRF3, CHD5, CDC37L1,
GABRR2, SARS1, CREBBP, VEZT, PLK1, IQUB, IPO8, PREX2, PBDC1, SPIN2B, ATP5MJ, SART3, RABGAP1L, GPR39, TRAF6, GHR, ZNF81, BCKDK, ARHGEF28, GMPR2, MREG, NRK, GNL3L, ADAM33, SORBS2,
CASP8, HSCB, KRT27, RCE1, MAPK8IP2, FAM217B, FCGR2A, EMC6, KIF26A, WDR81, ARHGAP5, RPS25, IL22RA2, CERS2, TEKT2, FILIP1L, PPP2R2C, ACSM4, HTR2C, HSPA4L, RARS1, WDR77, IRF2, PCNX2, ZNF429,
P3H3, SMG6, S100A5, UEVLD, ACOT6, ZNF620, GGNBP1, THAP4, IQCN, CFHR5, ZNF106, TTLL12, PHF11, HDHD5, GRM7, CCNB2, PNPLA7, TTC7A, EMC7, DEDD2, GBP2, SHCBP1, FLACC1, PAFAH1B2, GABRD,
LOC101060360, MTRFR, LINC02907, LAMTOR4, BPIFB3, HDGFL3, ENY2, RASA2, SMS, FAM187B, MICAL2, GPR3, NAT14, CGGBP1, Q5VXX5, URI1, HENMT1, CCDC120, TTC7B, F8A1, HDLBP, KAT5, ACTL6A, CTR9, NXPE2,
PODNL1, ZFYVE26, RNF5, RERGL, TOX, IL4R, BCL2L1, CCDC91, CAPRIN2, ZNF124, ISOC2, CD82, MORC4, TUBGCP4, CTSW, ATF4, DHDDS, XPO5, ZNF771, APC2, MRPL36, RAB11FIP2, DST, HLA-DQB1, ACTA2,
WDFY3, NELL1, SNRPA1, ZFC3H1, NAF1, PER1, EDN3, TTI1, DDI2, RIT1, HAT1, MAFG, LY86, SRBD1, DZIP1, MT1X, EXTL3, TMEM74, C10orf67, TPH1, RAB3B, IFNA2, SGCB, SUSD6, PFDN2,
ZG16B, ABRA, RTL3, CD2, ZNF529, CLEC4F, TLR2, KRT77, ZNF487, NUDT5, BMP5, PIK3C2A, MAD2L1, FAM171B, CCNK, AFG1L, PLEKHM1, KCNH2, MGRN1, AFDN, LPAR3, DEFB133, GPR157, ZNF461, SLC39A6,
TFPI, RAB42, ZBTB26, MBIP, GSTZ1, GRPEL1, PDE4D, FCER1A, CBLC, USP21, BMPR2, DPT, IL1R2, ATG12, RPS16, SYNC, FRS2, SOX5, ITM2C, ARL6, RP2, C4orf46, IFT52, MRPL23, TGFBR1,
SPTAN1, C6orf118, MBOAT7, TTF2, PLEK, LRRC3, BTBD3, CCM2, PTPN3, MLKL, LRIG1, CPPED1, PIAS1, HERC3, LRRC28, UBE2U, SAP30BP, PRRC2C, ALDH1A3, UFSP1, VAV3, HOXB13, RNF111, CCDC125, MRGBP,
RAC2, JMJD7, CIT, MTHFS, XPNPEP1, MALSU1, AMPD2, VAX1, PBX1, ANGPTL6, PLK5, AOAH, PRRC2B, GSTM5, C2orf80, SAE1, GABRA2, EFHC1, KERA, CREB3L3, ZBTB43, APAF1, DFFA, KLK11, SAMD3,
BAZ2A, ATP5F1EP2, CRMP1, TMEM134, OSMR, DDX19B, XRCC1, ISLR, GLI1, DMD, MRPL43, NXPE4, PCP2, FAAP24, NDUFV1, PAX3, FAM227A, OR10G7, ZFPL1, TTLL4, PUSL1, KDM5D, RBIS, SEPHS1, DYNLL2,
DIO2, IKZF5, MOB1A, DNAH14, EPS15L1, IFNA17, CUL4B, CEMIP2, ELP5, ZNF500, ABHD2, OR4K15, VPS9D1, GIP, AWAT1, CPT1A, TCTN1, HACL2, ACTRT2, ZNF512, KCNK1, RIC3, CDX1, ABLIM2, CCIN,
ACADM, NIPSNAP1, B3GNT7, CEPT1, CREB3, NT5C, HEBP2, ELK3, CDAN1, CCDC138, SLC45A1, SATB2, CFAP47, GLYATL2, RRAGB, BEX1, KIF9, TBC1D22A, GAL3ST1, SAT1, AFMID, TCEAL6, KLK15, BNIP1, NOTCH3,
NPM1, CCDC107, SLC39A4, CIB4, SPI1, LYSMD2, TMEM131, ADGRF2P, KRT10, IFNG, D2HGDH, BRF2, AKAIN1, EIF4G1, MORN3, ACTN4, RORB, RBMS3, ADH1B, SQOR, CSRNP3, GRB14, AGL, ZNF789, STX1B,
NXF5, MSMP, FZD6, PACSIN3, LRATD2, CABP7, CBR3, DNAJC14, SYNPO2, KRT31, CALCOCO1, GAB3, FAM117B, WDR72, FOXD4L3, CRACDL, UBE4B, RANGAP1, SIRT2, DOLPP1, POLD4, ACP1, TNFSF14, SPTLC2, TRPM1,
SLFN12L, SOWAHB, LRRC56, TOGARAM1, LYG1, TBX5, MAST1, DEFA3, ATP8A1, XTBD1, ROMO1, ZNF677, POLQ, ABHD14B, TMEM51-AS2, CIMAP2, ZNF79, PELI3, PTMS, FBXL6, MDN1, ARHGEF12, CYP4F2, DPYSL2, EIF4ENIF1,
INSIG1, RGS17, ZBTB11, NTAN1, CBFB, IL1B, TRPA1, NXPE3, CCS, NFXL1, IFTAP, SIGLEC8, LRWD1, PSCA, EIF3B, HOXB5, FRMPD1, PAGE3, MED10, ODAD1, SLAMF7, CIMIP4, AMTN, YJU2, SLC6A1,
BLOC1S4, CALCOCO2, LRCH4, TAGLN, NRBP2, RNF157, PUS3, MAN1C1, AHNAK, ARAP3, CGRRF1, ZNF48, ZGLP1, NCBP3, UCP3, HAX1, EXOC3L4, PTEN, PPP1R16B, CUL1, PLAT, FMO3, TIMM10, CARTPT, TRIP13,
DCAF16, COX16, DENND2A, CNNM1, CCDC83, NUTM2D, CRYBG3, TIMP1, KRT17, RHBDL2, CHAT, MRS2, INPP5A, DYNLRB1, GGT1, PHTF1, BEX4, CCNT1, LINC02694, FBXL3, DUSP19, UBE2J2, APOBEC3H, MLF1, CCL18,
GAL, NXPH3, RNF40, MTF2, SYMPK, LTBP2, S100B, TUBA1C, SYTL5, TMLHE, THAP9, ZNF709, FOXL1, CLDN7, RNF146, MAPK12, OGDH, ARF3, ALKAL2, PTPN13, TM6SF2, MAF1, BCKDHA, STT3A, PRSS1,
CFD, C1QA, LNX1, EIF2S3, SLFN12, ZNF93, MCTP2, TNRC18, ANO7, G2E3, EIF3D, ACO2, ANAPC5, ZNF862, WASHC4, FGF19, INHA, HEATR3, SUSD1, MAP3K13, PLOD2, MS4A13, SLC47A1, CCDC159, AP4M1,
DNAL4, CST7, LZTS2, GLI2, ANKRD9, OPRL1, PAMR1, TIMM17A, DDIT4L, DYNLL1, ESYT2, TAF10, EXOSC4, PMP2, RUNDC3B, HOXA7, TERB2, TSPYL5, FZR1, ZNF788P, KIAA0087, RUMY2, GET1, LZTS1, DHRS11,
DDX46, NR4A1, ARHGAP6, ILF2, NKAIN2, MAGEH1, FAXDC2, CARD14, RPLP2, WHAMM, RNF220, PGAP1, RETN, TACR3, CERK, ECPAS, NEK8, EHD4, LRRK2, RFFL, PEX11B, PSG9, CBLL2, UBXN4, HECTD2,
BRIP1, TMEM184A, FRZB, PLA2G12B, DHX16, TLNRD1, PLEKHG6, PTGES3, ARL5A, OR2AE1, BLACE, ANO5, SLCO6A1, TFCP2L1, TSSK4, SPATA17, CCDC7, RBM8A, SLC27A4, DEPTOR, SLC40A1, CSMD2, CCDC137, MMP25, FRRS1,
NAP1L6P, SLC31A2, CPA6, CHERP, PCDH20, TTLL7, LCP1, PSMA3, HIGD1C, CDC123, Q9UHS9, NUP43, IL1RN, CYP2J2, IRX2, MECR, PSMB2, IFNAR1, HUWE1, UGGT1, PIK3C3, GALNS, ACTG1, PYGB, PTRH1,
BRI3BP, LPIN2, PLPP7, AGXT, LRRC66, CALHM5, LDLRAP1, FXR2, EBP, SCD, EFNA5, MRFAP1, PLEKHB2, AEBP1, VCAN, B3GALT5, TANC1, HSD17B6, G5E958, MEA1, ECE2, OR6P1, Q6ZUH9, GPR137C, MSMB,
COPB2, ACSM1, NAAA, GNAT1, RFTN1, CD58, PCNA, ZCRB1, PRR23A, SPINT1, NFATC4, SLC9B2, MLH1, SCNM1, DCLK1, OAZ3, GIT2, NPS, LIPF, AMN, GRIN1, H4C12, NR5A2, PKD2L1, LELP1,
SESN2, DNMT3B, TCAF2, KANSL3, CRYBG2, ZC3H7A, UBAP1, RPAP2, HID1, SERINC1, HAO2, ZSWIM6, PLIN4, ADGRE1, ZNF232, ALDH1L1, MROH2A, IL27, FBXW7, UTP6, LINC01599, LARP1B, TOMM7, WDR17, COX17,
TRIM7, PM20D2, INPP5D, PSMD8, CCL19, NUCKS1, SUGT1, SERP1, PCSK7, IDH1, SPRING1, CD8B, GRIPAP1, YIPF7, CLEC14A, PPCS, CMTM1, LCN2, VPS33B, MMAA, FDPS, NOXO1, RNASEH2B, N4BP1, CXCR4,
TEKT3, COPG2, ILF3, PHPT1, PABPC1L, LOC100652824, DGKE, RBM24, SCARB2, ZCCHC7, PPP1R15B, GPR27, MAB21L4, MCC, PLAC9, TMEM106B, ARHGAP30, PAG1, PRDX4, HNRNPA1, SELENOM, CLDN15, SLC25A27, FOXS1, KCNQ4,
SLC25A26, CHCHD4, CACNA1C, MYLK4, TMC4, TUBB2A, CLVS1, TMEM184C, IL20RA, CCL17, SPTA1, TRAM2, COMMD10, PLSCR5, ZNRF2, TGM7, RAMP1, BORCS6, FGF16, MAMSTR, APOE, ATMIN, PCMTD2, MCM7, PSMC3,
LSM5, AKAP13, BRINP3, GALNT13, RABL6, ARHGEF3, UGT2B7, GATA2, MRPL1, LCT, NRCAM, HSD17B4, DEPDC1, CIAO2A, FAM21D, SETD3, ZBTB37, TPCN1, PROM2, POLR2C, ADAMTS8, ALDH1A1, ASPM, OPRD1, AOC2,
KLF7, ARMC8, AMER3, UBE3D, CCDC50, CNR2, ROGDI, LAMB1, EIF4E, VPREB3, RNF25, TAFA2, TMEM161A, DPP7, PRR30, POM121L12, AGAP7P, RHOXF1, PI4KA, ZDHHC20, MYCL, TRIQK, ATP5MC2, FAM110A, EHMT2,
FLNB, TMEFF2, FADS2, MRPS9, KCNG4, ECEL1, PFKL, AADACL4, VCP, IGFALS, PROZ, ZNF639, AP2S1, REG1B, TXNL4A, FFAR4, CD6, GATD3, COL4A6, KAZALD1, LRRC43, ZNF827, SLC30A7, ST20, MDP1,
EPGN, TSPAN3, NHERF1, CACNG8, ANKRD16, CHAF1B, ZFYVE28, IGSF5, ID4, IDE, FAM30A, SLC24A4, ATXN1, KCNK6, ADRM1, EBF4, NDUFS6, C1GALT1C1, USP35, COL15A1, ATP8B1, GTF2IRD1, SRRD, DRD1, NETO1,
COQ4, NUBP2, COX8A, HAUS1, CLEC2B, TASP1, PRSS33, RPL18A, TMEM65, R3HCC1L, ZNF619, TMEM225, SNRPD2, CAP1, GOLGA4, UTP25, AASS, RNASE10, HYAL1, LINGO2, IFNA10, DYNLT2, CDH23, APBA2, SIRPA,
BHLHA9, AGFG2, CRTAM, ELMO2, DHRS9, NUP214, TAS2R4, MYO3A, EFCAB8, SCG5, LYRM1, JAKMIP1, UCK2, ALDH4A1, FXR1, DNHD1, TOMM40L, TBC1D12, ZNF80, GCG, CAST, FADS6, ADAM2, NOC4L, STAT3,
CPT2, ZNF157, IYD, CARMIL1, APPL1, RNF208, TGS1, LRMDA, RBM28, MUCL3, MANSC1, ZNF107, TMUB1, WDR75, CYP2S1, FIBIN, GNAO1, CHTOP, GFPT1, RBFOX2, B5MCZ7, MAN2C1, TNRC6C, SLC67A1, STRN4,
EIF3C, TMOD1, SVEP1, TMEM156, FTSJ1, TRAPPC3, KIF18A, NCAM1, DOP1A, SPIN3, ZNF616, SLAMF6, ZNF367, RPS3A, WT1, CDR1, SRCAP, SYN3, RASSF1, SANBR, METTL22, EXOC2, MEGF8, GABRB2, TARBP2,
PLAAT3, EFNB3, NCOA5, ERCC4, ECE1, RAD1, FABP5, DHX34, SLC16A3, SNX4, A4D104, PPP1R3E, MOAP1, ABCG1, SPEM2, GPR173, NAP1L2, LAG3, SDAD1, PKIB, RAB29, POLI, INTS14, ZNF609, DLX5,
HELZ2, ERBIN, THAP3, RPL10, PINK1, TRIML1, MYT1, HIVEP1, C19orf53, EMB, HEATR6, GCNT7, C6ORF50, CLDN5, PRM2, COA4, PCED1B, HFE, POLL, UBE2D4, MIB2, MAP1B, HARBI1, TSLIG1, SS18,
GALNT11, MAPK4, UPK1A, CSGALNACT2, PANX1, ARHGEF39, SPMAP2, EMCN, MKX, PSMD12, DSG4, HMGCS2, RPP30, GAPVD1, SMURF2, MYOCD, NDUFS7, MYCT1, GIPC1, LRRC57, RTKN, TLE1, NID2, PGBD3, DSCAM,
RPL34, KCTD18, DGAT1, ELOC, MYL9, UBL5, MMP9, ZNF804B, DCUN1D1, PRRC1, TENM1, RASGRP2, IQGAP2, DLEU2L, HLA-DPA1, GTF2B, LEPROT, DUXB, CYP4F11, TCF7, ZNF222, LZIC, SSTR2, MAP3K7CL, LRRC9,
ATP5MG, CMTM3, CEP70, PDSS1, PNRC1, FCRL2, ACOT13, CASP10, AHCTF1, TMEM41B, NCKAP1, IL36R, MRTO4, KCND2, RAPGEF3, CTBP1, GRAMD4, KRT12, EFHC2, KRTAP8-1, CHD2, KIF2C, RPL19, TAF2, TCAIM,
LRRC70, HINT1, ZNF250, DAB1, RAD21L1, ZNF546, DUSP18, RNASEH2C, ARRB2, HNRNPDL, TADA3, PSMD1, PITPNC1, CACNA2D1, CRY1, ARHGEF4, RWDD3, REP15, STARD3NL, RBM42, AHSA2P, MAN2A1, SLC26A6, DUT, POLM,
TULP2, NFX1, RAB11B, DNAJC27, CLYBL, RILPL1, XPO7, COL1A2, RPS6KL1, NPHP1, VOPP1, UBE2O, PLCG2, ZXDA, ASB14, PTF1A, RPUSD1, SLC35F2, FAM221B, WDR18, GAGE13, CIZ1, ZBTB2, APOM, YY2,
AMDHD2, PHAF1, HOXB1, NALF1, TNPO3, HSPB3, DMAC2, PPARG, CREBRF, NADK, ERGIC3, POLR1F, ZNF497, CCDC25, PACRGL, STARD8, RNPEPL1, ODC1, DUSP16, SLC4A2, RINT1, SYT4, OFD1, DUSP8, ASCC2,
STAMBPL1, PIGO, ZNF777, MAP3K12, RPRD1B, ZNF133, CXCL6, C1QTNF9, MRPL2, YWHAG, NPEPPS, CCDC59, PGAM4, FCRLB, PDGFRB, DSC3, NACA, TEX11, RPL4, TSPAN9, SRD5A3, APOD, TMEM78, RELB, PCLO,
HSPB6, ANGEL1, ERLIN2, ASB5, CEP104, B1B108, FOCAD, STX19, GPR155, ASB8, TXNRD3, CDC42EP1, F2RL2, PCGF6, SERTAD3, CCN2, PKD1, KIF20B, KLF13, AADAC, MRM2, MNS1, NPHP3, BTAF1, NDUFS4,
PITPNM3, KRTAP9-3, ROPN1, PLEKHG7, CEP76, LCMT1, DIPK1A, EHBP1L1, PRRX1, EPHB3, CTSF, PRLR, EVI5, LYZ, NANP, MGAT5, CD1B, RNF168, KCNJ16, CH25H, OR5L1, KRT85, SLC9A5, MAGEB16, ROBO1,
CASQ1, WNT9A, VPS51, ZNF521, KRTDAP, PITPNM2, GDI1, UCHL5, CARF, MRPS18C, LAIR1, MDFI, SMCHD1, QTGAL, ADAMTSL1, UTP4, NRIP1, APC, CIITA, LMO7, CDH4, ARHGEF7, STAMBP, FCGR3A, ALG9,
NFKBIA, ITIH5, AL583828, SLC47A2, LEFTY2, PDIA4, ITGAE, SLC66A1LP, NUDT18, ANKRD33B, ERC1, HSD3B2, DRC3, TLK1, CREB3L2, ESRP1, RFX7, MND1, NPVF, MYL10, CHRNA10, PTPRT, FBXW9, FUCA2, PLPPR3,
RRP36, GJA9, PROSER3, ACVR1B, VTI1A, SPOCK1, RIIAD1, THSD7A, GNAT2, PPP1R14D, KLF14, SRSF11, TMEM45B, UNC80, DPH1, MYL6B, ADAM7, CFH, YP010, RAB5C, ANGPT2, MST1L, DRC12, RGS16, TSSK1B,
PXK, TPT1, MYOF, LGI2, BBS1, ZFPM2, RAB40C, JAK3, TRIM26, TMEM229A, MARCO, APOL1, DDOST, COQ6, SEMA4B, FAHD1, PITRM1, SLC25A43, ABHD14A-ACY1, NR1H2, SKI, ITGB1BP1, GDAP1, RPS6KA4, FAF1,
FABP2, PTPRCAP, RHBG, SLC16A11, RPL35, RGS7BP, SEC31A, PRKRIP1, ANKRD42, ETNK1, LAMP5, CCNC, SLC4A11, TDRD10, CFAP57, GLIPR1, USP17L10, MASP2, VCAM1, AGBL4, ACTR2, HEATR1, MEIS3, EIF3CL, CTSD,
HIP1R, ILDR1, FLT1, CYREN, RNF6, POLR2F, UBTD2, ZBTB48, WAPL, ZNF839, PRNP, P2RY10, YPEL3, DIRAS1, NRXN1, DCPH1, BHLHE40, C1QL2, TMC1, ZBTB33, TRAPPC5, CHRNA3, IRAK1, QRFP, C1orf115,
RNASE2, RAB38, OVOL1, POLR2I, NSL1, PEX11A, DPH7, DNAAF2, XKR3, TTI2, ZNF678, EFEMP1, ADAT2, CATSPERG, LOC101060101, NEDD4, KLHL23, BCL2A1, SEC14L5, KCNRG, HNRNPA2B1, VCF1, SPATA31G1, DBNDD2, FASLG,
COX11, POTEJ, HS3ST5, TP63, RNF151, FGFR1, AKTIP, SDR16C5, OSGEP, GRAMD2A, PPP4R3B, OGFOD3, ATP6V1B1, NCBP2, ARHGEF15, HSPA2, RBPJ, HSPB1, TYRO3, DBF4B, MTERF1, DBNDD1, OR1S1, CDH12, SLC35C1,
CCDC32, TCFL5, PIGG, ACSL6, DENND4C, UCK1, ADCK1, EDDM3A, ZBTB39, HS6ST3, ANXA8L1, FKBPL, MRPL9, ZFX, CT45A2, GOLGA8K, GRAPL, NSMCE2, ZNF408, CACFD1, LPCAT3, RABL2A, NDUFB6, IFNL2, LARP4B,
BUD23, POLR3B, FBLN5, C17orf100, CP, KAT6A, MOGAT3, CCDC181, SCRN3, C4B, PNCK, LIPT1, SDSL, GPR4, SHC1, EIF2D, PAGE5, DNAI2, PTDSS2, FHIP1A, HSH2D, ZNF669, AL592170, PRMT5, SF3B1,
FAM162B, TMCO1, NEXMIF, RNF213, SLITRK2, LZTFL1, SEC24C, ZNF441, PWWP2B, VSTM2L, MAGT1, OTUD6A, NKRF, MYH15, EMILIN2, SLC35D1, MTA1, OSBPL6, TMEM89, RBL1, RAD18, CIMAP1B, RPA2, OBSL1, PLA2G4C,
RPL7L1, HMGCR, C12orf43, NAA30, UBN2, EML2, DPYSL3, TSPAN17, CUEDC1, SNW1, TRPV4, ACKR2, DPH2, DEFB107B, THRAP3, MYB, GLE1, PTPRZ1, ARL2, CD226, GPR176, TMEM244, PM20D1, PIGR, DCAF8,
PHLPP2, MPHOSPH8, ADGRG1, ZBTB49, USP32, ANKMY1, PDLIM4, DCTN5, TOR1AIP1, SLCO2B1, CTSV, TRDN, ST6GALNAC6, CELSR2, TET2, NME4, MKRN2, ABCA7, CPNE2, WFDC2, SYNE2, SLC25A35, GFPT2, CLCN2, RERG,
NEU2, RHOBTB3, GPR32, SAMD5, WASHC3, DLK1, TUBD1, TMBIM1, NCOA6, RUMY3, CCSER2, KRTAP27-1, ANKRD44, TMEM266, LINC01558, JHY, WFDC1, NCALD, UHRF2, SNX22, YPEL5, ALDH3A1, TMOD3, POMGNT2, PARP14,
NIT1, RNF20, UNG, ZNF776, NBL1, MAP6D1, MAPT, FLG, RIMOC1, TOR1B, TINAGL1, TCP1, ADGRD1, GPM6B, APOA4, HSD11B2, IFNAR2, FADS3, ADCY6, DPY19L1, CFAP107, NRAP, MT1H, C16orf86, AGBL2,
GAL3ST2, ZBTB45, HDAC2, TEKT1, EIF5A2, DOK3, NME5, AS3MT, CRBN, UBE2L6, STOML2, ZSCAN1, FAM86C1P, LRP5, TRHDE, MS4A10, NOB1, AHCY, CTSB, RGMB, GPX3, GALNTL6, AGPAT2, DNAJC9, C22orf42,
JAM2, TTC13, ACSL1, TSTD1, PDK3, CPA5, ENKD1, CRIPT, SNCA, ZWILCH, POLR1D, NCEH1, STIMATE-MUSTN1, ABCD2, HSD11B1, CELSR3, POGZ, DMRT2, PDXDC1, SHF, CLIC2, LDHD, GGT7, MEGF6, DPF2,
DEFB119, NEK6, EGFL6, JUNB, LRGUK, CAV3, NGEF, DTNB, PALS2, CXCR6, TMEM260, PTGFRN, TENT4B, ASAP2, RPS6KA3, FXYD2, SEPTIN11, NPAP1, RPL26, SLC16A4, DORIP1, CST8, AP2A1, USP17L2, ZNF682,
SOAT1, ZIC2, B7WPI5, MS4A4A, APOO, LOC152586, OSTC, ENTHD1, DNAH2, LINC02898, ZFHX2, C8orf34, THAP12, TAF1B, URB2, ZMYND11, TMEM74B, RAB6C, SIPA1L1, DLX4, RPS8, AAAS, USP53, USP6, ACTN1,
FBXO11, KLC3, CCDC185, PTS, PFKFB2, QPCTL, KRTAP4-7, CCL15-CCL14, ZAR1L, SRSF1, SLC25A32, AOC1, MTHFD1L, FOLR2, DLD, SUN2, MOB3C, CYFIP2, ADTRP, ARSK, SPTSSA, DACT1, PARG, CYTL1, PPP1R12C,
MMAB, MIA2, CDK7, SARDH, SLC66A2, KLHL5, FLRT3, BHLHE41, TRIM27, XRCC5, PLA2G4A, NIPA2, PTCHD1, ACY1, MAST4, CLK4, KIF20A, SNRNP35, PDK1, ST8SIA1, PHKA2, ZDHHC15, TAS2R42, CPAP, CDKAL1,
G3BP2, DFFB, TUBB4B, KRT36, RNF2, CFAP161, ADGRG5, TXNRD2, LPA, C1orf220, HOPX, NYAP2, ADAMTS18, SLC37A3, SPACA1, ITPR1, DHX9, MT-ND3, TIPE2, MKLN1, FUOM, CEP41, GRN, CCDC77, NTHL1,
CCNJL, KLHL13, CBX7, LINGO3, POFUT1, UBE2T, IMMT, TPST2, MAD2L2, PAGE2, PCSK9, DEFA5, TAS2R13, TRUB1, HAS1, AP1M1, TSPAN4, ZNF385B, NME3, CIMAP1A, TSPAN12, MEI1, RIPPLY1, GPR132, BLCAP,
ING2, CCNI, CSRNP1, ZFYVE27, CHRM1, COX6C, GATA3, ECT2L, CHD9, KLHL25, SAG, RIPOR2, VTCN1, SNX16, ETFRF1, CFAP20, PCSK5, HNRNPA0, CCAR2, ZMYM4, CCAR1, NRM, ALB, TARDBP, NUPR1,
GSN, CRIP1, MIS18BP1, LRRC75A, B3GAT3, GPC2, PORCN, PFKFB1, CERS3, HMGXB4, EPHB2, PDLIM5, GLB1, C11orf86, PSMD9, SCGB2A2, PLGLB2, DLGAP4, CCSAP, EPHA2, PCOLCE2, SCN3A, BST2, TRPV6, NBEA,
TBC1D21, FAM204A, ZNF841, GATA1, ARV1, SCGB1C1, PPP5C, BMP3, GSDME, GTF2F1, MCEE, KGD4, SLC9A2, LRRC42, PLA2G2D, TMEM164, TRNT1, GRB7, PTGR1, TYW5, SIRPB1, MAP2K1, ZFP3, SRPRA, HEBP1,
PDCD1LG2, MRPL28, NMD3, TREX1, BTBD2, VMA22, SLC9A7, ITGA2, HBG2, CLCN6, ACTG2, GMPR, AIFM2, RNASE11, NECAB3, JDP2, IKZF2, IRAG1, CASP9, KLHL38, DRC5, CD68, SFXN1, COX7A2, PLPBP,
MSRB3, GSTA3, CALCRL, SULF2, SAC3D1, SLC12A8, MYL4, SSMEM1, OSBPL5, KLHL27, ZNF648, PYCARD, UNK, INTS5, SHH, CHEK1, LENEP, SLAMF1, CLK1, FGF2, RASA3, FUT8, TMSB4X, PRPF19, PPFIA2,
TMEM237, BARD1
